Signature: StemCell_West07_25genes_Decreased
Species: Homo sapiens
Database: GeneSigDB
Description: Table 2b. Decreased genes in pediatric ACT
Tissue: Stem Cell
Study organism: Human
Platform: affy_U133A
Source paper: PMID 17234769, Table2b1

Genes (20):
KCNQ1, HSD3B2, DCN, CCN3, C3, MFAP5, ADH1B, LSP1, GAS1, PDGFRA, FOSB, VSNL1, SPON1, AADAC, WNT4, CYP11B2, NR4A2, FBLN1, IGFBP5, RARRES2
